Gene list: NCIH82 LUNG
Species: Homo sapiens
Database: Enrichr library Cancer Cell Line Encyclopedia
Set type: genes highly expressed in a cancer cell line relative to other lines
Resource: https://portals.broadinstitute.org/ccle/home

Genes (317):
DLG4 SLC1A2 PCARE FNDC5 CCL26 LOC157627 SYP CYP27B1 PLAAT1 EXOC5 C12orf60 PHOX2B DCT ECEL1 RCVRN C4orf54 ADCYAP1R1 RHBDL3 LOC389023 SYCP2L ATP8A2 CABP5 FHAD1 SMAD9 ISL2
LIN28A KCNB2 ATP1A3 ADAMTS8 CACNA2D1 DLL3 ACVR2B PEX5L GNGT2 NALF2 ACTR10 NAA30 ADORA3 SWT1 PITPNA PYY2 SEPTIN12 PCAT4 GRIK3 GABRB1 CHRNA1 SKIDA1 WDCP TSPAN18 NHLH1
AKAP6 KALRN GADD45G CALN1 ARL4D SHISA6 ZBTB12 GNRHR SEMA3G OSBP2 KIRREL2 EDA CHN2 RABEPK MYH7 ELSPBP1 LOC221710 RBFOX1 AP5M1 CITED1 CHAT MIR7-3HG MRPS23 CBLN1 SSX2IP
PRPH2 TAFA4 RFPL1 USH2A MYH3 PDE6A SCG3 GPM6B ST8SIA1 C7orf33 SLC29A4 SALL1 PLPPR5 TSPAN9 SYN2 EEF2K ABCA4 NCBP2 CTRL CADPS LMNTD1 SLC17A7 TAF1B RCOR2 TCP10L
SLC24A4 PDC MYH6 TULP1 RALYL RNF217 SLC26A10P OTX2-AS1 SCAMP1 RP1 ACSL6 ADGRV1 ATP1B2 DHX34 CPLX3 MIOS SLC6A15 LOC653739 CRX KCNB1 CACNA1F GAP43 SIX3 AGL HTR3A
RD3 LOC100129961 ARHGAP20 FOXG1 ADCY1 FLJ33996 ROBO2 DIPK2A ESRRG RASL10B GUCY2D RTN1 SLC38A5 THRB PDE6H EFS RPGRIP1 GPSM2 EPHA8 BTRC PLPPR4 XPO4 TLX2 EGFLAM DOCK8-AS1
IL17D GPLD1 WRAP53 GPRIN3 CRB1 SLC35F4 PLA2G12B PDHA1 SPSB4 SLC5A11 RND2 OLAH MAGEA11 PTBP2 MAK PPEF1 SLC22A8 TAL2 RIIAD1 GNGT1 CA4 PELI2 SRL PHYHIPL CSPG5
MSI1 APOBEC2 SERGEF KCTD6 IMPG2 LHX4 LOC100128288 TTN ADGRG7 GLYATL1 FBXO10 RPE65 AIPL1 TPH1 SEMA6D IGSF21 PPP1R3E HESX1 SCN8A SCAPER GNB3 TLCD3B LNP1 SLIT1 KIAA1614
C10orf95 VXN NOL4 SHISA9 ATOH7 SLC1A7 NSG2 LOC100130502 EYA1 ARHGAP36 ABCA5 SLC5A5 LOC285501 PDE6C DCC TMEM132E HPCA KIAA1755 AANAT OLIG2 DNMT3L PAGE1 DACH2 ZBBX CATSPERT
OTX2 SCN3B LINC01551 CCDC124 CCDC141 GCK ZDHHC22 RGS9BP DCHS1 TBC1D23 CD177 STMN2 LOC100506108 EYA2 CDK8 IGSF11 CNTNAP5 CDKAL1 CROCC LHFPL3 GSG1 NEFM ARHGAP19-SLIT1 INSM2 SYT6
CCDC177 GNAT2 PAPLN MGC2889 LOC100507263 FAM124A KCNA4 AMER2 CACNB2 ELOVL2 MAB21L1 RP1L1 CHGA UGT3A1 CD207 CNGA3 NXNL1 RS1 VAT1L ANKRD33 USP2 LOC283404 NPAS1 PAQR9 GABRQ
POU2F1 PRPH NEFH ARL6 PDE6G NEUROG1 SFRP2 GIP CAMKV PALMD TNNC2 FAM135B CDC42 ELAVL4 NR2F6 MMD2 LOC441869 CNTNAP2 RBP3 RXRG MEIOB NRG2 FSD1L CDHR1 GABRA5
PPP4R4 LOC100506088 VWA3B ARR3 M1 NPW PSTPIP1 SSTR2 ACOT11 LMOD1 DRD2 CC2D2A MAP3K19 BOLA3-DT TMCC2 KRABD2 NEUROD1
